Hyacinthus orientalis: curated Gene Ontology annotations
Source: UniProt-GOA
Evidence codes: IDA direct assay

serine-type endopeptidase inhibitor activity (molecular function, GO:0004867)
- C0HLT1 (Bowman-Birk type proteinase inhibitor B5): enables, IDA PMID:33666645
- C0HLT2 (Bowman-Birk type proteinase inhibitor B6): enables, IDA PMID:33666645
- C0HLS7 (Bowman-Birk type proteinase inhibitor A6): enables, IDA PMID:33666645
- C0HLT0 (Bowman-Birk type proteinase inhibitor B4): enables, IDA PMID:33666645
- C0HLS6 (Bowman-Birk type proteinase inhibitor A4): enables, IDA PMID:33666645
- C0HLS9 (Bowman-Birk type proteinase inhibitor B1): enables, IDA PMID:33666645
- C0HLT3 (Bowman-Birk type proteinase inhibitor B7): enables, IDA PMID:33666645
- C0HLT4 (Bowman-Birk type proteinase inhibitor C1): enables, IDA PMID:33666645
- C0HLS8 (Bowman-Birk type proteinase inhibitor A7): enables, IDA PMID:33666645

negative regulation of endopeptidase activity (biological process, GO:0010951)
- C0HLT1: involved in, IDA PMID:33666645
- C0HLT2: involved in, IDA PMID:33666645
- C0HLS7: involved in, IDA PMID:33666645
- C0HLT0: involved in, IDA PMID:33666645
- C0HLS6: involved in, IDA PMID:33666645
- C0HLS9: involved in, IDA PMID:33666645
- C0HLT3: involved in, IDA PMID:33666645
- C0HLT4: involved in, IDA PMID:33666645
- C0HLS8: involved in, IDA PMID:33666645
